striated muscle cell development
Rattus norvegicus, Gene Ontology annotations

The process whose specific outcome is the progression of a striated muscle cell over time, from its formation to the mature structure. Striated muscle cells contain fibers that are divided by transverse bands into striations, and cardiac and skeletal muscle are types of striated muscle.

Identifier: GO:0055002
Parent terms: is a muscle cell development; part of striated muscle cell differentiation
Child terms with annotated genes: myotube cell development (40); myofibril assembly (67); cardiac muscle cell development (88)
Aspect: biological process
Evidence codes: IEA electronic annotation; ISO sequence orthology

Genes annotated directly (6):
- Lmod3 (leiomodin 3): involved in, IEA
- Sdc1 (syndecan 1): involved in, ISO
- Ttn (titin): acts upstream of or within, ISO
- Bmp10 (bone morphogenetic protein 10): involved in, IEA
- Dmd (dystrophin): acts upstream of or within, ISO
- Large1 (LARGE xylosyl- and glucuronyltransferase 1): acts upstream of or within, ISO

Further genes annotated to more specific terms (165):
Acta1, Actc1, Actg1, Actg1l1, Actn2, Adprhl1, Adra1a, Adra1b, Agt, Agtr2, Akap13, Alpk2, Alpk3, Ang2, Ark2n, Asb2, Atg5, Atg7, Bin3, Bmpr1a, Cacna1s, Camk2d, Capn3, Casq1, Casq2,
Cav2, Cav3, Ccnb1, Cdk1, Cfl2, Cflar, Cntnap1, Cntnap2, Col6a1, Csrp1, Csrp2, Csrp3, Ctcf, Cxadr, Dcaf8, Dicer1, Dner, Fhl2, Fhod3, Flii, Flnc, Gata4, Gpx1, Gsk3b, Hdac2,
Hey2, Hnrnpu, Homer1, Igf1, Isl1, Itgb1, Kel, Klhl40, Klhl41, Krt19, Krt8, Ldb3, Lmna, Lmod1, Lmod2, Lrrc10, Maml1, Map2k4, Meis1, Met, Mir195, Mir199a2, Mir208a, Mir21, Mir214,
Mir23a, Mir23b, Mir24-1, Mir24-2, Mtor, Mybpc1, Mybpc2, Mybpc3, Mybph, Myh10, Myh11, Myh6, Myl2, Myl9, Mylk3, Mylk4, Myo18b, Myocd, Myod1, Myog, Myom1, Myom2, Myom3, Myorg, Myoz1,
Myoz2, Mypn, Naglu, Nebl, Neurl2, Nfatc2, Nfatc3, Nkx2-5, Nkx2-6, Nppa, Nppb, Nrap, P2rx2, Pdgfra, Pdgfrb, Pdlim5, Pgm5, Pitx2, Plec, Pmp22, Popdc1, Popdc2, Ppp3ca, Ppp3cb, Prickle1,
Prkar1a, Prkg1, Prox1, Rcan1, RGD1565323, Ryr1, Selenon, Sgcb, Sgcd, Shox2, Six4, Ski, Slc8a1, Smo, Smyd3, Sorbs2, Speg, Spg11, Srf, Stac3, Synpo2l, Tbx18, Tbx3, Tbx5, Tcap,
Tmem182, Tmod1, Tmod2, Tmod4, Tnnt1, Tnnt2, Tnnt3, Tpm1, Trim63, Vegfa, Wdr1, Wnt10b, Xirp1, Xk, Zmpste24
